OV90-ovary
Homo sapiens, Enrichr library Achilles fitness

Set type: genes whose shRNA knockdown changes the fitness of a cancer cell line more than in other lines
Resource: http://www.broadinstitute.org/achilles

Fitness increased (36):
ENAM, MYL12B, AGAP6, RCSD1, ENPP5, RNPS1, DDX18, CBFA2T3, GABRB3, DDX4, DUS3L, HLA-DMB, SUPT16H, PSMC2, CNKSR2, ATP6V1E2, MED19, NUP205, CYP3A43, NFATC3, PKM, SNRPD2, TEAD1, POLA1, SRSF3,
FGD1, DDX41, TOMM40, RPS9, TGIF1, FOXK2, TPST2, AGAP7P, MRPL38, FADS6, CTR9

Fitness decreased (75):
ABCB1, ADRB3, APBB1, ARL9, ATP6V1B2, BCL2L1, CARM1, CDH3, CYP51A1, DDX6, DNAI1, DUS1L, ENTPD3, FBN2, FCRLA, FN3K, FOXD3, GPR155, GRIA2, GSTP1, HNRNPLL, HSDL2, HTR2B, IL16, INHBA,
INSM1, INSM2, KIR2DS4, KRT1, LTB4R, MAB21L2, MKRN3, NAPEPLD, NCBP2, NIN, NUP155, PCDH15, PCDHA11, PCLO, PDCD1, PDLIM5, PLSCR2, PNPLA6, POC1A, PRDM5, PSIP1, PTBP3, RAB21, RANBP1, RBM47,
RHOA, RNF34, RPP21, SCN2A, SEC13, SKA2, SMARCA4, STRN4, SULT1C2, TBX3, TFRC, TGIF2, TLX1, TMPRSS5, TRIM24, TRIM39-RPP21, TRIM60, TTLL1, TXN, UBE2A, UGP2, YWHAQ, ZBTB18, ZCCHC3, ZNF568
